Organism: Homo sapiens
Source: ChEA3 tissue library, brain
Content: genes co-expressed with the factor in samples of this tissue

Co-expressed genes (300):
SLC6A3, TH, NTSR1, ALDH1A1, OR7E28P, SLC18A2, KLHL1, TAFA3, EN1, CHRNA4, DRD2, TMEM255A, SV2C, KCNJ6, PDZD8, CCL5, RET, AGTR1, PADI1, RP11-404K5.2, GBE1, DDC, RP11-486A14.1, CHRNB3, RSPO4,
GUCY2D, SSTR1, SLC35D3, RP11-566K19.5, MTND4P12, BUB3, SYNGR3, RESP18, RP11-546M4.1, GOLGA6L7, SMIM10L2B, NME7, C5orf63, SLC2A13, GSG1L, SNCG, SYT17, SCOC, KANK4, GPX3, GALNTL6, RP11-146F11.2, RDH12, CDH8, MFSD6,
CCKAR, FAM43B, ASB5, ELAVL2, PID1, RP11-217O12.1, HNRNPA1P40, CCNI2, ABTB3, RP11-42D20.1, VAT1, CDIP1, CIMIP2C, PGR, CELF4, ANKRD29, DNER, KCND3, MTRNR2L4, ACHE, GLRA3, SNCA, SMIM10L2A, MICAL2, KCNN3,
RHBDD2, PLCXD2, CD82, ATP6V0B, SMIM29, NR4A2, YIPF4, IGHVII-30-43, UCHL1, CEACAMP3, MATN3, CYP2S1, LL0XNC01-16G2.1, B4GALT6, REEP1, LTBR, RSPO2, OR5AK3P, ATP2A3, CMAS, PDE6H, SNX10, DYNC1I1, RTL8C, RETREG1,
SLC10A4, RP11-552O4.2, RP11-331G2.6, MTRNR2L3, AL354828.2, CTXN3, ACOT7, PCDH17, FBXO2, CALY, AMYP1, SLC7A4, ARHGDIG, CCDC85A, INMT, ZNF385D, SLC2A6, ECE2, RAB12, SLC23A2, TMCC3, PSMC1P13, RCAN2, EPDR1, TOX2,
GPR26, ATP6V0D1, VAMP2, RIMS2, MPV17L2, FOXA1, OCRL, DCAKD, CLDN1, AK3P2, CPEB1, ZAR1, MARCHF2, MAP1LC3B, LPO, RP5-850E9.3, CALN1, GOLGA8N, SGSM1, APBA1, RIC3, PLBD2, ANKRD34C, FAAP20, GCH1,
CISD1, GPX4, TMEM200C, PITHD1, CEACAM21, CPEB3, MESP1, RFK, ANK1, NAP1L5, RP11-747H12.3, ATP5F1D, PBX1, DDA1, LYSMD2, EIF5A, SMPX, RP11-1113C11.2, ANKRD62P1, HPGD, PPM1J, CH17-13I23.1, GFRA1, LARP1, KLC1,
COMTD1, CHRNB2, CAPNS1, CYB5R1, ATP6V1B2, GABRB1, CEND1, IL20, FLCN, PRKAR2B, RPL7P54, AC255093.2, OLFM3, DPP6, ARPC4, CADPS, HCFC1R1, TNFRSF21, RP11-754I20.3, ZP4, AC007679.1, FGF13, GP1BB, SLITRK4, RNF144B,
THY1, PLEKHB2, KRT8P19, ZFAND5, LUZP2, PPP2R1A, RAB3C, CLPTM1L, OR7E90P, CNTN4, SIN3B, NRXN3, NPNT, SCG2, GNG5P3, CLTB, PIP5K1B, PIANP, KRTAP5-7, ATP13A2, HAGHL, PDE4A, PCDH10, ACTR10, FOXA2,
GRK6, PDXP, CTAG2, RXFP3, CHRNA6, GCLM, KIAA0319, PHKG1, GDPD5, FNDC1, BSCL2, RERG, RAB3A, CYB561, TPGS2, RP11-352E6.2, VSTM5, TRPV2, SDR16C5, LDHD, SLC25A48, RALYL, OR1C1, FUT8, DNAJC19P8,
MAP1LC3A, OR2T6, AP2S1, ATP6V0C, EN2, MAP2K2, CCPG1, MBD2, ABC13-47488600E17.1, SLITRK5, FCHSD1, RP11-436J20.1, ME1, BCL2L13, AP1M1, KCNJ5-AS1, ATP6V0E2, NPTN, VWC2, RP11-392E22.9, HLA-DOB, ALPK3, RP11-218C23.1, YWHAB, ATP6V0A1,
PHYHIPL, RP11-788M5.3, PGAM1, RP11-672L10.5, REEP2, TERF2IP, OSBPL10, EBPL, HYCC1, FAM120A2P, FNDC10, FOXH1, PTDSS1, PGRMC1, CEP126, RGS6, RP11-323I15.2, PRSS30P, NDUFA10, TBC1D9, VN1R90P, NALF1, RHOQ, CTD-2312P21.1, RPS6P12

Transcription factor: PITX3 (paired like homeodomain 3)
